microRNA: rno-miR-709
Species: Rattus norvegicus
Database: miRDB v6.0
Method: targets predicted by MirTarget, scored from 50 to 100; a score above 80 is most likely real

Predicted targets, score 80 to 90 (67):
- Adgre5 (adhesion G protein-coupled receptor E5)
- Armc9 (armadillo repeat containing 9)
- Atxn1 (ataxin 1)
- Bgn (biglycan)
- Blcap (BLCAP, apoptosis inducing factor)
- Ccdc172 (coiled-coil domain containing 172)
- Cd69 (Cd69 molecule)
- Cdk20 (cyclin-dependent kinase 20)
- Cep83 (centrosomal protein 83)
- Clcn6 (Cl-/H+ antiporter 6)
- Cyp8b1 (cytochrome P450 family 8 subfamily B member 1)
- Dgka (diacylglycerol kinase, alpha)
- Dixdc1 (DIX domain containing 1)
- Dnajc6 (DnaJ heat shock protein family (Hsp40) member C6)
- Dph6 (diphthamine biosynthesis 6)
- Eepd1 (endonuclease/exonuclease/phosphatase family domain containing 1)
- Efnb3 (ephrin B3)
- Ezh1 (enhancer of zeste 1 polycomb repressive complex 2 subunit)
- Faf1 (Fas associated factor 1)
- Fhip2b (FHF complex subunit HOOK interacting protein 2B)
- Gapt (Grb2-binding adaptor protein, transmembrane)
- Gpr153 (G protein-coupled receptor 153)
- H6pd (hexose-6-phosphate dehydrogenase (glucose 1-dehydrogenase))
- Hcls1 (hematopoietic cell specific Lyn substrate 1)
- Hdhd5 (haloacid dehalogenase like hydrolase domain containing 5)
- Ifngr1 (interferon gamma receptor 1)
- Josd2 (Josephin domain containing 2)
- Kiaa0930 (KIAA0930 homolog)
- Lcp1 (lymphocyte cytosolic protein 1)
- Ly6e (lymphocyte antigen 6 family member E)
- Lynx1 (Ly6/neurotoxin 1)
- Map4 (microtubule-associated protein 4)
- Mau2 (MAU2 sister chromatid cohesion factor)
- Mrpl15 (mitochondrial ribosomal protein L15)
- N4bp1 (Nedd4 binding protein 1)
- Naa30 (N(alpha)-acetyltransferase 30, NatC catalytic subunit)
- Naa40 (N(alpha)-acetyltransferase 40, NatD catalytic subunit)
- Ocrl (OCRL, inositol polyphosphate-5-phosphatase)
- Pcsk5 (proprotein convertase subtilisin/kexin type 5)
- Pear1 (platelet endothelial aggregation receptor 1)
- Pianp (PILR alpha associated neural protein)
- Pkdcc (protein kinase domain containing, cytoplasmic)
- Poglut1 (protein O-glucosyltransferase 1)
- Ppl (periplakin)
- Rab11fip1 (RAB11 family interacting protein 1)
- Rnf225 (ring finger protein 225)
- Rprd1b (regulation of nuclear pre-mRNA domain containing 1B)
- Serp1 (stress-associated endoplasmic reticulum protein 1)
- Sf1 (splicing factor 1)
- Slc2a10 (solute carrier family 2 member 10)
- Slc2a12 (solute carrier family 2 member 12)
- Snapin (SNAP-associated protein)
- Snph (syntaphilin)
- Thbs1 (thrombospondin 1)
- Tmem151a (transmembrane protein 151A)
- Tnfrsf11b (TNF receptor superfamily member 11B)
- Tp53i11 (tumor protein p53 inducible protein 11)
- Trib2 (tribbles pseudokinase 2)
- Ubap2l (ubiquitin associated protein 2-like)
- Ube4a (ubiquitination factor E4A)
- Usp13 (ubiquitin specific peptidase 13)
- Usp5 (ubiquitin specific peptidase 5)
- Vdr (vitamin D receptor)
- Vipas39 (VPS33B interacting protein, apical-basolateral polarity regulator, spe-39 homolog)
- Wnt9b (Wnt family member 9B)
- Zbtb7c (zinc finger and BTB domain containing 7C)
- Zmat2 (zinc finger, matrin type 2)

Predicted targets, score 90 to 100 (39):
- Elmod1 (ELMO domain containing 1)
- Lad1 (ladinin 1)
- G6pc3 (glucose 6 phosphatase catalytic subunit 3)
- Epha4 (Eph receptor A4)
- Rps6ka4 (ribosomal protein S6 kinase A4)
- Slc17a7 (solute carrier family 17 member 7)
- Plekhd1 (pleckstrin homology and coiled-coil domain containing D1)
- Slc25a37 (solute carrier family 25 member 37)
- Plekhh1 (pleckstrin homology, MyTH4 and FERM domain containing H1)
- Akr1b1 (aldo-keto reductase family 1 member B1)
- Mif4gd (MIF4G domain containing)
- Rab1b (RAB1B, member RAS oncogene family)
- Arhgap1 (Rho GTPase activating protein 1)
- Erf (Ets2 repressor factor)
- Xrcc2 (X-ray repair cross complementing 2)
- Aifm3 (AIF family member 3)
- Poll (DNA polymerase lambda)
- Dlgap1 (DLG associated protein 1)
- Six2 (SIX homeobox 2)
- Septin11 (septin 11)
- Pnkd (PNKD metallo-beta-lactamase domain containing)
- Srsf2 (serine and arginine rich splicing factor 2)
- Rgs7bp (regulator of G-protein signaling 7 binding protein)
- Serpinh1 (serpin family H member 1)
- Myc (MYC proto-oncogene, bHLH transcription factor)
- Arhgap21 (Rho GTPase activating protein 21)
- Kif3b (kinesin family member 3B)
- Vps26b (VPS26 retromer complex component B)
- Gnpda1 (glucosamine-6-phosphate deaminase 1)
- Cdkn1b (cyclin-dependent kinase inhibitor 1B)
- Bcl9l (BCL9 like)
- Fam117b (family with sequence similarity 117, member B)
- Nutf2 (nuclear transport factor 2)
- Man2a2 (mannosidase, alpha, class 2A, member 2)
- Castor2 (cytosolic arginine sensor for mTORC1 subunit 2)
- Ndel1 (nudE neurodevelopment protein 1-like 1)
- Ppm1k (protein phosphatase, Mg2+/Mn2+ dependent, 1K)
- Leng8 (leukocyte receptor cluster member 8)
- Ywhaz (tyrosine 3-monooxygenase/tryptophan 5-monooxygenase activation protein, zeta)

Transcript models since retired from RefSeq, score 80 or more (1):
NM_001108180
